regulation of lens fiber cell differentiation (GO:1902746)
Danio rerio, FishEnrichr library GO Biological Process GeneRIF

Set type: genes linked to the term through PubMed papers that mention both

Genes (9):
cryaa, fn1a, ptk2ab, tp53, hsf4, ddx39ab, itga5, dnmt1, uhrf1
